Organism: Mus musculus
Source: MSigDB 2026.2.Mm, GO cellular component

Members (36):
Gna11, Gna12, Gna13, Gna14, Gna15, Gnai1, Gnai2, Gnai3, Gnal, Gnao1, Gnaq, Gnas, Gnat1, Gnat2, Gnat3, Gnaz, Gnb1, Gnb2, Gnb3, Gnb4, Gnb5, Gng10, Gng11, Gng12, Gng13,
Gng14, Gng2, Gng3, Gng4, Gng5, Gng5c, Gng7, Gng8, Gngt1, Gngt2, Gpr88

Set: GOCC_HETEROTRIMERIC_G_PROTEIN_COMPLEX
heterotrimeric G-protein complex
Exact source: GO:0005834
